# combined or isolated pituitary hormone deficiency 1

Organism: Homo sapiens
Source: Alliance of Genome Resources disease annotations
Evidence codes: IAGP association of genotype and phenotype

A combined pituitary hormone deficiency that has material basis in homozygous, compound heterozygous, or heterozygous mutation in the POU1F1 gene on chromosome 3p11.

Associated genes (1):
- POU1F1 (POU class 1 homeobox 1): implicated, IAGP

Identifier: DOID:0061019
Synonyms: Combined Pituitary Hormone Deficiency 1; combined pituitary hormone deficiency, dominant/recessive; CPHD1
Parent terms: is a autosomal dominant disease; is a autosomal recessive disease; is a Facies; is a Multiple Abnormalities; is a combined pituitary hormone deficiency
